TTPAL (Homo sapiens): relations recorded in MSigDB transcription factor motif sets

TTPAL has its expression controlled by ELK1; ETS1; ETS2; GABPA; GABPB2; GCM1; SP1; SP3.